Organism: Homo sapiens
Source: ChEA3 tissue library, breast
Content: genes co-expressed with the factor in samples of this tissue

Co-expressed genes (300):
GIMAP1, AMDHD1, PABIR3, FBLN7, C3orf18, HAMP, OR5AP2, RNF207, ENPP6, TSHZ1, RP5-961K14.2, TSSC2, CTA-242H14.1, TBPL2, C1QA, TAF8, RUBCNL, RCSD1, ZNF791, TIMM23B, FNBP4, LMNTD1, AL137860.1, RP11-429P3.2, HNMT,
AP000641.1, RNF144A, RRAS, AC026248.1, SLC22A20P, FAM221A, BBS5, SLC27A1, INSL6, ATP6V1G1P7, MSANTD1, AP000347.2, VAV1, CLUHP10, ZNF725P, LCA5L, PLA2G4C, RIPK3, GAB4, NKAPP1, OR9I3P, AIMP1P1, RP11-688D15.2, MRPL50P1, PTP4A1P7,
OR56A4, TRAV15, MAS1LP1, AE000659.41, RP11-193H5.9, RP5-935K16.2, RP11-763B22.11, XXBAC-BPG13B8.11, NDUFA5P9, CSNK1A1P3, RP11-79P5.10, AC004854.5, ZNF847P, RP11-673D15.8, CT476828.11, CT476828.22, IL4, AC073135.3, FRG2EP, TBC1D24, AKR1B1P8, SPIN2A, DCX, SUGT1P3, TNFRSF25,
RPS7P9, DHRS4, DNAJA1P6, TSLIG3C, CFAP97D1, RP11-641C17.2, KRT18P33, BOLA2P2, RP11-307A17.2, RP3-509I19.1, KRT18P6, AC079448.1, AP000936.5, NCR2, CTC-539A10.7, MS4A5, ESRRAP2, UPRT, FRG2C, ARMS2, RP11-616M22.10, RNGTTP1, RP11-193H5.7, OR2T27, AC136352.3,
RP11-170L3.7, USHBP1, TAS2R43, SYF2P2, RTN3P1, OR10D4P, OR2L8, RP11-536P16.5, RP11-193H5.8, AC114812.9, RP11-644F5.10, PLA2G6, PKD2L2, R3HDML, HMGN2P11, CBFA2T2, FRG2B, TRPV1, CD160, ELOCP33, RP11-301G23.1, DMWD, SEC31B, EZH1, RP11-270F18.2,
CCDC88B, SLC71A3P, RP11-624J6.2, POLR2D, AC013399.3, CLUHP5, NIBAN3, ASB11, KRT42P, PNLIP, C20orf144, HIVEP3, ST13P15, RP11-359H18.2, EFL1P1, BEST1, RP11-404K5.2, NDE1P2, CCDC27, HNRNPA3P12, DEF6, RNASE10, RP4-701O16.5, ADAMTSL2, RARRES2P11,
GAPDHP50, FCAR, AP006285.1, AP006285.2, AC009963.6, ELMOD3, RASA4, TBC1D17, PLA2G4B, ZNF726, NAP1L6P, RP11-551L14.4, SCARF1, ADCY4, ZNF321P, EXOC3L2, BICRA, SEMA6B, LAIR1, RNF11P2, DACT3, LRRC34, AMT, DIPK2B, URGCP,
IL16, CACTIN, CTD-2568A17.1, ZNF397, PDE4C, CD37, TNFRSF14, SLC25A15P4, WDR59, CRLF2, MORN4, KRT18P7, PIF1, DPEP2, MAGEB6, FUT1, TECPR1, CSF2RB, TANGO2, RP5-1198O20.5, NRXN3, RASGRP3, COQ4, MTCYBP14, ZNF208,
RP11-114G11.3, AC069542.1, PRKY, RP11-1109M24.14, CTD-2192J16.17, C2CD3, DEPDC4, DENND1C, HNRNPA3P5, MYT1L, CD6, TBC1D27P, MYO1F, REX1BD, MROH7-TTC4, AC016712.1, AC078899.3, RP11-809N15.3, METTL21A, DHODH, PSMD10P2, IRAK1BP1, RP11-757O6.6, TCP11L2, NISCH,
ACBD4, FCRL2, AFMID, MTMR9LP, SPIN2B, NLRP1, DDC, NR1H3, PLEKHG2, TTLL3, HSCB, ZNF875, KRT18P51, BCL6, FRG2FP, CLDN15, NFKB2, TMEM8B, SCN10A, FBXO44, MOBP, KLHL3, RP11-57B24.1, AS3MT, ST3GAL2,
DNAH1, DRAXIN, SFI1, CD2, CTD-2554C21.2, DCDC1, AC007395.4, ZNF483, RP11-820K3.3, GTPBP10, ST18, RARRES2P10, SETDB2, C2orf92, GVINP2, APBA3, CROCCP3, RP11-403P17.5, ECHDC2, RP11-1212A22.4, AMY2B, CEACAM19, GRAP, CFLAR, CEACAMP9,
RP11-629O4.1, SCML4, RPL29P11, TAS2R4, CATSPER2, DAPK2, SLC36A2, VN1R68P, OR4F13P, SHROOM4, PADI6, RP11-208P4.1, NOTCH4, RABL2A, RP11-192H23.4, DRGX, TUNAR, GTF2IRD2, ZNF665, AC009060.2, LINC02210, SLC6A7, RP11-58E21.1, SEC11A, ADAMTS10

Transcription factor: POU6F1 (POU class 6 homeobox 1)
